Organism: Homo sapiens
Source: Harmonizome dataset HMDB Metabolites of Enzymes
Set type: metabolite
Association: protein-metabolite associations by manual literature curation
Measurement: association by literature curation

Genes (9):
ACAA1, ACAA2, EHHADH, HADH, HADHA, HADHB, HSD17B10, HSD17B12, HSD17B4

Gene list: 3-Oxooctanoyl-CoA
An oxo-fatty acyl-CoA that results from the formal condensation of the thiol group of coenzyme A with the carboxylic acid group of 3-oxooctanoic acid. (Chemical Entities of Biological Interest Ontology, CHEBI_28264)
Link: http://www.hmdb.ca/metabolites/HMDB03941
